Premature Ovarian Failure 26
Rattus norvegicus, Rat Genome Database disease ontology annotations

An autosomal dominant disorder characterized by reduced female fertility due to primary amenorrhea or early menopause caused by heterozygous mutation in the MGA gene on chromosome 15q15.

Identifier: DOID:9009279
Synonyms: POF26
Parent terms: is a Premature Ovarian Failure, Familial
Evidence codes: ISO sequence orthology

Genes annotated directly (1):
- Mga (MAX dimerization protein MGA): ISO from ClinVar; ISO from OMIM
